hereditary spastic paraplegia 7
Mus musculus, Rat Genome Database disease ontology annotations

A hereditary spastic paraplegia that is characterized by slowly progressive onset, usually between 18-60 years of age, and generally more severe spasticity and has material basis in mutation in the SPG7 gene on chromosome 16q24.

Identifier: DOID:0110816
Synonyms: autosomal recessive spastic paraplegia 7; hereditary spastic paraplegia, paraplegin type; spastic paraplegia 7; spastic paraplegia type 7; SPG7
Parent terms: is a autosomal recessive disease; is a hereditary spastic paraplegia
Evidence codes: IAGP association of genotype and phenotype; ISO sequence orthology

Genes annotated directly (2):
- Mutyh (mutY DNA glycosylase): ISO from ClinVar
- Spg7 (SPG7, paraplegin matrix AAA peptidase subunit): IAGP from MouseDO
